Organism: Homo sapiens
Source: Enrichr library lncHUB lncRNA Co-Expression
Set type: genes whose expression correlates most with the named gene across public RNA-seq samples
Resource: https://amp.pharm.mssm.edu/lnchub/

Genes (100):
ABCC5 ABT1 ACTL6A ADAM17 AGBL5 ALG1L1P ALG3 ARHGEF19 ARTN BANF1 BIRC5 BOLA2-SMG1P6 BRIX1 C12orf56 C2orf68 CBY2 CKS1B COA6 DCUN1D1 DDIAS DGUOK DNAJB11 DNAJC19 DPY30 DUSP11
DVL3 ECT2 EIF2B5 EIF4G1 FXR1 GJB7 GLRX3 IAH1 IGF2BP2 IGSF9 KCMF1 KCTD1 LSG1 LSM2 LYPD6B MAGEF1 MAP3K13 MED30 METTL5 MFN1 MIX23 MLF1 MRPL11 MRPL3 MRPL47
MYNN NCBP2AS2 NDUFB5 NECTIN1 NXT1 OST4 PARL PDCD10 PEDS1 PHF5A PIGX PNO1 POLR2H PPIH PRKCI PSMD2 RANBP1 RCN2 RFC4 RNF168 RNF7 RPL35A RPL39L RPP21 RSRC1
SEM1 SENP5 SF3B6 SKP2 SNRPA1 SNRPB SNRPD1 SNRPG STMP1 TBCCD1 TDG THOC3 TIMM8B TIMMDC1 TK1 TMEM41A TP63 TRIM39-RPP21 TROAP UBE2T USP39 WDR53 XXYLT1 YDJC ZNF639

Gene list: KCNMB2-AS1
